Transcription factor: RIM101 (alkaline-responsive transcriptional regulator RIM101)
Species: Saccharomyces cerevisiae
Database: TFLink, small- and large-scale evidence

Targets (1623):
ARA1, MRPS17, TAN1, VTA1, WSS1, CDC20, FKH1, TIR1, YPI1, TFB1, TLG2, CYC7, ELP6, MCK1, IPK1, RRF1, APM3, QRI5, RRP43, SUA5, MPP6, BRO1, IME1, GPI13, HOM6,
ASP3-1, HBN1, OKP1, AQY2, YAF9, ENA2, REI1, ATP4, AVT4, FLO10, CST6, POL4, RFC3, BUB1, KAR4, SET5, NPT1, PHM6, NAM8, TY2A-DR2, AVT7, IOC2, MNP1, RPN11, PEX5,
PGI1, VPS24, ERG26, GGA2, MIC19, NOP13, PCL5, GLT1, MRPL24, CHA1, GSF2, INO1, TRM732, FET3, FRE6, ARO80, BNI5, CWC27, APL5, TY1A-BL, OLE1, CTR2, SAF1, SAP30, FCY21,
EXO1, MRPL50, ZDS2, SCJ1, SBP1, BUB2, GYP5, AAC3, TRL1, MRX1, RCF1, PDR17, RPS13, RPL24B, FTH1, CWP1, CIN8, MET2, HIR2, ERG6, IES4, SIR2, SCW11, NGL2, RPN5,
POM33, GIR2, RNA1, MSH2, FMC1, NRG1, PRP31, RAD24, SAS3, BZZ1, COS8, MLC1, PAL1, LAS1, KNH1, OGG1, REV1, IES1, ZPR1, MIC26, FAF1, BRE2, NPP1, FLO9, TAD3,
SUP35, JJJ2, FAL1, PFD1, DDR2, MSB4, MPP10, APL6, MVD1, TLG1, SHE9, MDM35, SOR2, QDR2, MOT2, END3, MNL2, TY2A-OR1, PDR15, OPI1, MRPL40, PAM16, KAR1, OTU1, TOM6,
SSO1, HER1, TRM9, TFC7, TMA20, TAF13, GMH1, AIM44, RPS0B, HCR1, ERV2, AIM41, FUI1, CTR3, VPS27, NRG2, MRPS12, TNA1, BAT1, BSD2, HAL5, NCE102, CNM67, SNZ2, TOP1,
BUD4, HEH2, DML1, RAS2, ATG12, RIX1, SPN1, SNF7, BRE5, SSF1, GAS3, CIN5, IZH1, DPP1, BNI4, SCW10, SPT8, SOV1, HSK3, VOA1, PAC10, LST4, PDR3, YPT11, SNO2,
ARF2, PST2, PTR2, CSG2, GSY1, BRR1, PHO89, YSC84, HXT3, FIT1, PTC5, IRC20, DPB3, ALE1, DIT1, OPY2, HTL1, UBC8, MDH2, MIG1, NNF2, RLF2, VAB2, SPT14, PDR11,
ALP1, JEM1, RAD23, NEM1, APQ12, LAM6, MCX1, SMF1, ENP2, TPO1, STE24, TCO89, WRS1, RRT14, ARG5, MAL33, NCB2, PKH2, MGR2, ACT1, GRH1, HEM13, NAP1, PRE7, GTF1,
SNF11, PHD1, NPR3, BUR6, EAF1, HFD1, GCD6, SDA1, DXO1, VBA1, ECM25, EMI2, YSY6, MF(ALPHA)2, SNX4, PEP5, STE14, FMP27, MIX17, VCX1, NIP100, PNS1, PEP4, SRS2, SIR3,
THI4, OPY1, TY1A-OL, MTC1, EUC1, RTT102, SRP21, RIM101, CRR1, HFA1, HSP82, SPT4, SIS1, ARL1, IWR1, ACF4, GLC8, PGK1, NKP1, TAF10, UTP11, BMH1, PRC1, ZRT1, ESBP6,
RNR2, TSR1, GGA1, BET4, DST1, GRE3, ASF2, ERG25, TAL1, SLX9, ISU1, CSL4, BAG7, PAM17, SSN3, RRP36, SMM1, RPS22B, RPL12A, NAB6, BDF2, YPQ1, EMP70, YPS1, NOP58,
TY2B-LR1, PHO12, REB1, MEH1, UFE1, SEC53, GTS1, TFG1, ILV3, DBP10, DCP1, EST1, MRP20, PEP8, UBX7, RPN10, CCW14, PCM1, STE50, AAP1, PIR1, DSE3, UGP1, RME1, DAD2,
RPS1B, MOB2, RSM19, NHP10, RSA3, TIF11, TRZ1, RBD2, CNB1, SRN2, FET4, GLG1, RFM1, RPC37, DFG10, TPM2, MAK21, NTC20, SOM1, YJU2, FPS1, RPS1A, TDA8, FRE2, ELP3,
MGA2, KEL3, YEN1, ISY1, NBP2, AIR1, HO, FMP42, WSC4, QCR6, CNS1, UTP14, SCT1, MRPL15, FRS2, PHO4, SHC1, SEC16, TFS1, SCS7, HSP31, DLD3, BUD9, EBP2, RKM3,
TSA2, BYE1, ARO8, RHO5, LCD1, TOA2, DAP2, RTT106, CNA1, NUT1, VMS1, RSE1, YHM2, DIP5, HSP32, MET17, MRPS16, SGA1, TSC13, PLP2, ENB1, TDH1, IRS4, KIC1, RPL15B,
PEX34, HXT11, ERG3, NTR2, PAH1, LST7, VID24, RHO2, SRP14, VPH1, RRN9, VPS64, ZUO1, NUP2, RED1, SAP185, ORC6, NUP57, ITC1, RPT1, ICE2, APC2, MAK16, TVP15, HSP30,
RRS1, KCC4, TY2A-OR2, SPS4, SAP4, RPT4, TY1A-DR3, FIT3, RKM4, HXT15, RNT1, RTT103, MRPL17, VHC1, DRS1, CLN2, RSN1, MRPS8, PRI2, EGT2, ACE2, CKA1, CYK3, MSO1, MRP17,
YPT6, KRE2, MRX11, VAM3, DBP7, ROX1, RPA34, AIM45, NUP116, VEL1, MUD1, FAR10, URA1, RSC3, ELO1, BBP1, RRP15, HOL1, MCM1, DBF20, HOG1, RRP14, SEC12, IFH1, TAF1,
CDC60, FDC1, FRE8, COX7, TOF2, MTF2, CTI6, PHO84, LYS9, DUS3, SLX8, MDM38, RRP9, PFK27, HOC1, PGC1, IBD2, ECM3, MLP2, ATG20, YKE2, APE2, BRE1, COX18, NOP19,
MDG1, CSE4, WBP1, SAP1, RRP8, PEX19, ADP1, HSP104, PCC1, IMA2, RSA1, APJ1, STR3, ABF1, PRP45, UTP5, REG1, GZF3, FMP32, RRP3, PRR2, CRM1, OMS1, AGA2, GPX2,
MET6, MTW1, GMC2, MGM101, CDC21, CPR2, ARN1, TAF5, TDH3, APM1, FIT2, PDR5, RRP17, AAD16, SLX5, PPM1, PWP1, FRD1, GPI18, CLB2, ARP6, HSP26, UTP4, NFU1, IMH1,
SMF3, TIM23, CKI1, GRX6, ARO4, RAD4, CGR1, URA7, IRC3, CSM3, DID2, VPS5, SPT16, ALG3, PIS1, TFG2, CLN3, OM45, MDV1, YSC83, TAP42, MED2, GEP3, PDR12, ATR1,
THI72, FEN2, SSF2, SKI2, TSR2, YAH1, RSC8, DBP9, CPR6, ERV29, SPC42, FCP1, VBA2, IOC4, PRE9, CUS2, SDC1, MDJ1, RPL9B, PDB1, GCV3, OPI10, UTP7, NRT1, BRF1,
RPC31, FRE7, RAT1, USB1, SPC72, IRC15, IMG1, RKM1, UTR1, UBX5, AQR1, MET22, HDA2, PRP6, MSA1, FAP7, PRM5, IES3, NDL1, ERG4, RNH1, AIM23, RLI1, YRB1, RTG1,
MEX67, EHT1, ZEO1, SED5, MRPL37, SLD2, DPH1, RRN11, CCW12, HXT12, DAL81, MES1, RPF1, REX4, ASP3-2, LEU1, YRO2, LOT6, SIA1, HAP5, ALG12, BUD20, YAP3, ETT1, ROY1,
SYF2, SSQ1, UPF3, TPI1, ECL1, AGP1, CSI2, TY2A-F, VPS4, ICY1, FBA1, RSC2, ACA1, CRN1, ZIP1, HIP1, DDR48, RIO1, SPT20, BUD21, BNA3, FKS3, TUM1, MMS1, TAE1,
KEX1, SAS4, AFT1, HMO1, PFA4, RSB1, EFT1, HPA3, ECM19, EMC1, PSY3, COX17, VMA10, GLR1, RPN7, NOC2, GAT2, SPC110, PCK1, MRPL20, SQS1, SIN4, GCV2, FPR4, PBP4,
MDL2, UTP25, EXG1, NRK1, SMY2, PRS3, HGH1, STE20, UME6, MDH3, ULP1, LCP5, SLN1, ERG1, UBC6, SPP1, GDH1, TVP38, YOP1, DCP2, GYL1, LIN1, VPS9, SNZ3, BOI1,
SUA7, NOT3, RPN13, CWC21, CAR2, SCW4, PSH1, MRP1, RSC58, CCR4, ISU2, PHO90, FRE4, GFA1, BAT2, EMP47, TOM7, GPP2, NMD2, SPI1, VMA8, RLP24, MNN1, ENO1, OTU2,
HMG1, TOS4, UPS2, HXT9, TIM21, TOA1, PRP3, SLK19, YAR1, GIN4, FLO1, EAF5, YCP4, BUD13, NOP4, JJJ1, UBP10, HSC82, CPR4, SEC21, CDC42, UBP3, DIT2, GLO2, AIM19,
ATG23, MCH5, SPO12, TAF12, NOP56, RIB4, UTP9, RAD27, LRP1, SIS2, BIO2, DED1, GPA2, POL32, SHQ1, COS10, MTR10, YDJ1, FTR1, KEL2, NDJ1, CIK1, FUN30, ARG1, RVS161,
YTH1, ENT5, LRO1, DJP1, IFM1, GDH3, SUB1, CDC16, TMA22, PMP2, CTR9, ATP8, PMS1, SLT2, AIP1, HHO1, DBF4, SOF1, BIK1, PEA2, SPL2, OCT1, YPT52, FDH1, YGP1,
IRC22, HPF1, GIT1, TRF5, KTR5, PRX1, ARG4, MIA40, MET5, MRX10, NUF2, JID1, DAN1, IMG2, NSE4, BIO4, BOP2, SPB1, PDS5, UBP7, MGA1, SEC8, OST1, MRP51, UTR2,
RTC6, CTK1, GCR1, IST2, EAF7, BAR1, SMC5, DIF1, ISW1, CHZ1, BUD8, DIC1, CPT1, GPM1, CTF19, SMC2, THP3, TOM20, ERG28, PMA1, MET13, CTS2, PUP2, KIN1, SAM4,
NPL6, PRP2, ECO1, OXA1, CBF1, UGA2, TIR3, SBE2, CCC2, PIB2, NET1, SMC1, TEC1, YNG1, HDA3, IDH2, NOP53, PFK2, RVB1, PCT1, RNH202, TFC3, LYS4, ADH1, PIM1,
KIP2, SFK1, PRM7, SPT6, CWC2, DUR3, RDL1, VMA3, SHP1, CDC14, SKM1, PRP40, UBP12, PHO5, TMA16, CSM1, MYO2, YPT32, CTS1, ERP1, ENT2, SEC65, JAC1, HXT16, PAP2,
CUS1, CAJ1, COA4, LSB1, ATC1, APE3, GFD1, STE3, NOP9, TFB3, DPS1, MTR2, RXT2, RRP7, SPT3, CDC3, CHO1, COG5, CTF18, SIT1, KES1, ADR1, MET10, KRE28, IDI1,
BCH1, KRE33, PLB1, CRH1, NOB1, ACM1, CHS7, GIM4, FAA1, YRB30, AST2, IMA4, SUC2, HMF1, AFR1, POL1, BMT5, TIF1, FLO11, PTM1, MDM20, MRP4, COS9, NOP12, SAS10,
ACO2, TAH11, MIX23, STI1, AIM39, PRP5, GOR1, DUG1, CDC12, PHO8, APT2, MED4, MAG2, SEC2, CCW22, RNA15, NOP8, GDT1, SLF1, MFT1, MTG1, ROK1, CIT2, NOP15, RIM8,
LOC1, BNA6, UBP9, TIS11, COY1, ATG40, URA3, IOC3, ERJ5, SEC9, SUM1, SCD6, APC9, ATF1, SGE1, MFA1, PRB1, VMA22, SPO24, MSB2, TRM10, HEL2, BFR1, RPI1, YPS6,
FPR1, GPA1, RPB3, URA4, TPK3, BMT2, ARG7, SWI5, PUS4, NOP6, CIR1, BSC1, SLD3, BOR1, UTP30, MRPS5, AKL1, SEM1, CDC19, CSN9, ACP1, VPS21, RTG2, CBF5, UPC2,
RCO1, AOS1, DSF1, PXA2, TIM17, IPI1, ADA2, RTT109, PHB2, SFI1, CDC31, NSP1, UTR4, TAF11, SPC29, RPP1, KAR3, ALD2, IMP4, TIP20, DIE2, PRE6, MIC60, ECM16, LYS1,
SSH1, MPE1, DDI2, MGR3, SLU7, VMA2, CRG1, GON7, YNG2, FOL2, VBA4, NTG2, TCB2, BUD6, MRPL6, HOM3, LOS1, RNR4, CWH43, SEN1, FKS1, YAP6, MUB1, SYH1, PRS1,
SEO1, SGO1, LEO1, ARF3, MIF2, SLX4, APT1, SNT309, TY2B-OR1, SAC6, TSR3, ATG33, ATG19, NSA2, CAF4, RTF1, NOG2, HXK1, NAT1, AST1, BTN2, EAR1, RMP1, SSB2, SND1,
PRS5, STP1, PEX14, INA22, RTN1, LYS2, PIL1, LEU4, THO2, NUP159, SSB1, JIP5, AMN1, FRA1, PEP7, SST2, YPS3, PRK1, RPN8, UBP16, ENT1, CDC39, MSS51, TPM1, SAG1,
FCY2, CHS5, YHB1, SRC1, MSN4, ARN2, FRE1, MRPL27, SBA1, RIM21, BDP1, NOP14, LSG1, RPG1, RAD53, FHL1, TY1B-PR2, KRR1, MRPL16, EMP46, SIN3, LSP1, CIN2, RRP12, PRM4,
BPH1, LYS12, RIB1, SWI1, NDC80, ARG3, ADF1, HRK1, CRZ1, KDX1, CUP9, IPL1, MF(ALPHA)1, SEN54, LSC2, ADE5, SMP1, HOT13, CUE3, MAP2, GCD2, DBP5, ARP7, CLF1, PMP1,
MUS81, ASI3, UTP13, PLB2, TVP23, NPC2, PYC2, CTF4, PCL1, CLC1, FYV5, ENA1, GTT1, SWI6, SCL1, CNE1, ARE1, RBS1, ERO1, TFC1, ATG31, GPH1, SPT21, TAF8, TRE1,
NOP7, GCN4, RPN2, RLP7, UBA1, ERG5, HRR25, THO1, PHS1, GYP8, VPS55, GIC2, ANB1, MAG1, PUF6, FES1, NGG1, KAR2, ERG24, TY2B-OR2, ERG8, BRN1, SLY41, ERG11, VMA5,
MPH1, NSA1, MUM2, TDH2, MYO1, GYP1, AGA1, MET31, RSM18, MER1, PRY1, PMP3, CWC24, FOB1, RPA43, LTV1, PIK1, INH1, RSM28, BUD14, LEA1, HIS4, YBT1, HPC2, RGA2,
PST1, PRP21, RSP5, MRPS28, DSE2, MSS2, ARO10, GCV1, TFB2, DUO1, GPD1, SKG1, MPC1, UBP1, ALG6, UAF30, PSP2, SRP72, SGF29, MAM33, ALB1, URE2, DSN1, GIP3, HOM2,
IZH4, CCZ1, ARP8, HOR7, TIP1, FRK1, FAR1, AGE2, OCH1, MRPL11, RRG9, TIF35, DBF2, BFR2, TAF4, VPS30, SMP3, MVP1, GID8, WHI2, SKI6, MRPL28, URA10, YRB2, HSH49,
KAR5, SMC6, RPC40, SPT10, UBC1, SFB2, BIO5, UTH1, SFL1, BCK1, EDC3, LRE1, BLI1, MRPL8, RCY1, SRP40, CCM1, GAS5, DAK1, ASP3-3, RSF1, EGD2, PEX25, TAF2, APN1,
SKT5, NHA1, EFG1, YET3, VMA11, GTR1, MRH1, ROX3, URA2, IVY1, TFA1, SKN1, FEX1, DBP8, PTK2, CPR3, TIM44, YHI9, BIR1, BNR1, NCR1, PAD1, KEL1, HXT6, NTF2,
YHK8, YHC1, FCF2, YCK1, CCL1, NOT5, MIR1, FYV7, YIF1, YPT10, PPX1, PIF1, HSP42, TY1A-H, HYR1, MBA1, SPO20, PUS1, DPB4, AIM2, LSM4, KIN4, MNN4, KIN3, YGK3,
LSO2, RPT2, NMD3, POB3, RPB5, PDS1, SNU23, AIM20, RAM1, AAT2, DOS2, ISW2, MAK32, ACL4, SLX1, FIG2, ECM23, DSE4, HOF1, GRX7, RSR1, RRP1, MAK3, URM1, HSF1,
PHO11, NCE103, CNN1, HXT14, SAM3, ANP1, HXT1, ESC8, BSP1, TIR2, POS5, SIL1, MCD1, SKI7, HSL1, MET4, IMA3, SMI1, GCR2, RPF2, SAW1, MKS1, UBP2, RER2, MGS1,
IDH1, LSM3, LSM7, SEC39, YKU70, ARP5, SHE3, COA1, FUS1, VPS20, CCP1, PAU8, SRL3, USE1, CDC37, MMT1, RAD18, MAK11, APS1, HEM15, PER1, RGS2, RSM7, CAK1, NBA1,
BCY1, DID4, PRY3, SYS1, POR2, SMB1, SMC3, RLM1, RPL36B, PRM15, FIG1, PBP2, NUT2, BGL2, OAC1, BDF1, ZRC1, RSM22, DAM1, LAC1, SPG5, CAB3, SIC1, ENT4, HMS1,
MHR1, HRB1, NEW1, TMA17, CUZ1, INO2, GPP1, MLP1, MRL1, GTT2, GPN3, HOT1, SPB4, ATX1, ARO7, FAA4, AAD3, NPA3, ILV2, RIX7, SGS1, CPR8, RAD7, YPT1, MBP1,
MIP1, SNU71, ATG17, TAF6, COX10, CPA2, RPB4, PSY4, DBP3, ZPS1, SNO4, YCH1, YCK2, PRP24, ACO1, PAF1, VTI1, VMA4, RTT107, STV1, PXA1, SHS1, WTM1, YDC1, RNR3,
MYO3, ICS2, TIM8, MAS2, ASG1, OSH6, RPM2, FRE3, ATX2, BIM1, TMA23, RFC5, ALD5, IST1, ORC1, PRE10, CKB2, PRM1, BUD31, HXK2, HAP3, ALT2, SGN1, RAD59, RBG2,
SWP82, GUT1, CDC34, VHS3, OYE3, DOT1, SKP2, PLP1, UGA1, NHP2, THI7, SET2, IME2, MRPL31, YPC1, PEP12, GPT2, PSO2, TOP2, TRM12, TAF14, ADO1, COF1
